Organism: Homo sapiens
Source: miEAA, TransmiR Transcription factors precursor

microRNAs (83):
- hsa-mir-3143
- hsa-mir-581
- hsa-mir-2116
- hsa-mir-6775
- hsa-mir-3198-2
- hsa-mir-6847
- hsa-mir-554
- hsa-let-7g
- hsa-mir-6766
- hsa-mir-10393
- hsa-mir-6732
- hsa-mir-616
- hsa-mir-3150a
- hsa-mir-4639
- hsa-mir-4651
- hsa-mir-4515
- hsa-mir-3175
- hsa-mir-6077
- hsa-mir-548aw
- hsa-mir-6515
- hsa-mir-107
- hsa-mir-661
- hsa-mir-555
- hsa-mir-1248
- hsa-mir-6787
- hsa-mir-6739
- hsa-mir-7106
- hsa-mir-3680-2
- hsa-mir-10392
- hsa-mir-6894
- hsa-mir-6777
- hsa-mir-6781
- hsa-mir-1825
- hsa-mir-423
- hsa-mir-548e
- hsa-mir-4676
- hsa-mir-9898
- hsa-mir-3184
- hsa-mir-6866
- hsa-mir-3189
- hsa-mir-1288
- hsa-mir-4308
- hsa-mir-3146
- hsa-mir-6805
- hsa-mir-6844
- hsa-mir-564
- hsa-mir-623
- hsa-mir-5087
- hsa-mir-6895
- hsa-mir-148b
- hsa-mir-22
- hsa-mir-548d-1
- hsa-mir-6827
- hsa-mir-6529
- hsa-mir-4448
- hsa-mir-320a
- hsa-mir-583
- hsa-mir-6762
- hsa-mir-1291
- hsa-mir-1908
- hsa-mir-6819
- hsa-mir-1909
- hsa-mir-6848
- hsa-mir-6889
- hsa-mir-636
- hsa-mir-4485
- hsa-mir-33b
- hsa-mir-4723
- hsa-mir-191
- hsa-mir-6769a
- hsa-mir-6843
- hsa-mir-425
- hsa-mir-3193
- hsa-mir-12136
- hsa-mir-1278
- hsa-mir-33a
- hsa-mir-6812
- hsa-mir-5188
- hsa-mir-8075
- hsa-mir-6857
- hsa-mir-7112
- hsa-mir-1343
- hsa-mir-6514

microRNA set: INTS11
